# Human betaherpesvirus 5 membrane glycoprotein US2 (gene: US2)

Organism: Homo sapiens
Source: Enrichr library Virus-Host PPI P-HIPSTer 2020
Set type: human proteins that interact, or are predicted to interact, with a virus or viral protein
Resource: http://phipster.org/

Genes (25):
ARHGEF4, B2M, BAG3, BRCA1, CD8A, CSNK2A1, CUL1, CUL3, DIAPH1, EVL, EZR, FASLG, FN1, GRB2, HSPA5, ITGB1, MEX3C, PFAS, PSMD4, SRC, SRPK2, STAT1, STAT3, VARS1, VCPIP1
